# transmembrane transporter activity

Organism: Danio rerio
Source: Gene Ontology annotations
Aspect: molecular function
Further genes annotated only to more specific terms: 668
Evidence codes: IBA biological aspect of ancestor; IDA direct assay; IEA electronic annotation; ISS sequence or structural similarity

Enables the transfer of a substance, usually a specific substance or a group of related substances, from one side of a membrane to the other.

Genes annotated directly (5):
- cnnm1 (cyclin and CBS domain divalent metal cation transport mediator 1): enables, IBA; IEA
- oatx (organic anion transporter X): enables, IDA (has input organic anion) PMID:31255699; IEA
- slc22a6l (solute carrier family 22 member 6, like): enables, IDA (has input organic anion) PMID:31255699; IEA; IBA
- slc47a2.1 (solute carrier family 47 member 2, tandem duplicate 1): enables, ISS; IBA
- slco1d1 (solute carrier organic anion transporter family, member 1D1): enables, IDA PMID:25088042; IEA

Genes annotated directly: enables, IEA (156):
slc12a10.2, si:dkeyp-120h9.1, slc16a7, si:dkey-106n21.1, slc12a5a, slc16a6a, slc43a2b, slc7a3b, zgc:165507, slco1e1, slc12a7a, flvcr2a, slc37a4b, slc67a1, slc23a1, zmp:0000001267, slc45a4a, slc2a3a, slc44a5a, slc29a4b, slc5a12, abcc1, mfsd1, slc15a2, slc2a11a,
slc12a3, slc2a11b, slc2a9l1, slc2a5, slc5a5, slc22a7b.3, slc41a2b, slc16a6b, slc12a7b, timm23b, slc18a3a, slc7a11, slc17a7b, slc16a1b, sv2bb, slc7a3a, slc12a2l, slc35f1, slc41a3, slc16a3a, slc7a2, slc16a5a, slc2a15a, slc22a23b, slc44a5b,
cnnm4b, slc2a9l2, slc7a8a, cnnm2b, zgc:153039, slc12a5b, slc12a10.1, abcc9, slc5a7a, slc2a13a, slc23a2, sv2, slc41a2a, slco1f1, slc22a5, timm23a, si:ch73-352p4.8, slc17a8, slc16a5b, slc44a2, slc17a6a, slc12a9, abcc3, cnnm4a, slc12a4,
slc7a6, slco1f2, slc23a3, slc37a2, slc13a5b, slc33a2, slc45a1, slc5a3a, si:dkey-246g23.4, slc7a14a, slc44a4, zgc:77158, abcc6b.2, slc16a12a, si:dkey-5g14.1, slc2a12, slc17a5, slc12a10.3, slc43a1a, mfsd8, gja1b, slc7a14b, slc12a6, flvcr1, mfsd8l2,
slc35f2l, slc16a13, slc17a6b, slc15a4, slc15a1b, slc7a10a, slco5a1a, slc45a4b, slc2a3b, slc7a10b, slc5a10, si:dkey-190l8.2, slc16a8, mfsd1l, slc5a6a, si:cabz01068815.1, slc12a1, slc49a3, slc18a2, slc12a2, slc16a4, slc15a5, abcc8b, slc18b1, slc2a13b,
slc7a8b, sv2ca, slc60a2b, slc7a1a, slc17a9a, slc5a8l, slc37a3, slc5a7b, slc13a1, slc7a7, slc71a2a, slc7a9, slc2a1c, slc16a9a, slco1f3, abcc6a, flvcr2b, slc2a1b, slco1f4, slc16a2, slc15a1a, slc2a10, slc43a3a, slc13a5a, slc29a3,
slc5a3b, si:dkey-166k12.1, sv2a, slc18a3b, abcc8, slc7a5

Genes annotated directly: enables, IEA; IBA (26):
mfsd8l1, si:ch1073-513e17.1, si:dkey-119m7.4, slc13a4, slc16a10, slc16a12b, slc22a13a, slc22a13b, slc22a23a, slc22a31, slc2a6, slc44a1a, slc44a1b, slc46a1, slc46a2, slc5a9, slc67a2, slc71a1-1, slc71a2b, spns1, spns2, spns3, svopa, svopl, zgc:174356,
zgc:63569

Genes annotated directly: enables, IBA (13):
slc35a5, sfxn4, slc35a4, slc25a43, slc25a47a, slc25a48, slc51a, slc47a5, tmem184c, slc46a3, slc25a24, si:dkey-16n15.6, slc25a47b

Identifier: GO:0022857
Parent terms: is a transporter activity
Child terms with annotated genes: amine transmembrane transporter activity (3); neurotransmitter transmembrane transporter activity (7); water transmembrane transporter activity (5); monoatomic ion transmembrane transporter activity (557); molybdate ion transmembrane transporter activity (1); bicarbonate transmembrane transporter activity (22); carbohydrate transmembrane transporter activity (25); polyol transmembrane transporter activity (5); amino acid transmembrane transporter activity (85); polyamine transmembrane transporter activity (2); urea transmembrane transporter activity (3); choline transmembrane transporter activity (7); heme transmembrane transporter activity (7); efflux transmembrane transporter activity (6); organophosphate ester transmembrane transporter activity (28); quaternary ammonium group transmembrane transporter activity (3); alcohol transmembrane transporter activity (5); nucleobase-containing compound transmembrane transporter activity (30); oxidative phosphorylation uncoupler activity (1); passive transmembrane transporter activity (402); active transmembrane transporter activity (258); macromolecule transmembrane transporter activity (7); oligopeptide transmembrane transporter activity (6); xenobiotic transmembrane transporter activity (12); carboxylic acid transmembrane transporter activity (124); modified amino acid transmembrane transporter activity (6); vitamin transmembrane transporter activity (16); lipid transmembrane transporter activity (13); acetate ester transmembrane transporter activity (2); azole transmembrane transporter activity (2); carbohydrate derivative transmembrane transporter activity (29); sulfur compound transmembrane transporter activity (25); peptide transmembrane transporter activity (5)
